GO term: 3'-5' exonuclease activity
Species: Escherichia coli K-12
Database: Gene Ontology annotations
Description: Catalysis of the hydrolysis of ester linkages within nucleic acids by removing nucleotide residues from the 3' end.
Identifier: GO:0008408
Synonyms: 3'-5'-exonuclease activity
Parent terms: is a exonuclease activity
Child terms with annotated genes: 3'-5'-RNA exonuclease activity (9); 3'-5'-DNA exonuclease activity (11)
Aspect: molecular function
Evidence codes: EXP inferred from experiment; IBA biological aspect of ancestor; IDA direct assay; IEA electronic annotation

Genes annotated directly (5):
- rnb (RNase II): enables, IDA PMID:11948193
- exoX (exonuclease X): enables, IDA PMID:10514496; IBA
- rnt (ribonuclease T): enables, IDA PMID:3888994; EXP PMID:7509797; IBA
- polA (DNA polymerase I): enables, IDA PMID:4552924; IDA PMID:4890763; IEA
- dnaQ (DNA polymerase III subunit epsilon): enables, IBA

Genes annotated directly: enables, IEA (6):
- dnaN (beta sliding clamp)
- holB (DNA polymerase III subunit delta')
- holD (DNA polymerase III subunit psi)
- rnd (RNase D)
- sbcD (ATP-dependent structure-specific DNA nuclease - SbcD subunit)
- tatD (3' -> 5' ssDNA/RNA exonuclease TatD)

Shown not to apply (1):
- dnaE (DNA polymerase III subunit alpha): enables, IDA PMID:2997151

Complexes and other annotated entities (1):
- DNA polymerase III core complex: enables, IDA PMID:8702818

Further genes annotated to more specific terms (12):
cas3, nfo, orn, pnp, polB, rnr, rph, sbcB, sbcC, xthA, yhbQ, yqgF
